Organism: Homo sapiens
Source: miEAA, miRPathDB GO Biological process mature

microRNAs (1):
- hsa-miR-148b-3p

microRNA set: glycolipid metabolic process
